# 6-phosphogluconolactonase activity

Organism: Mus musculus
Source: Gene Ontology annotations
Aspect: molecular function
Evidence codes: IBA biological aspect of ancestor; IDA direct assay; IEA electronic annotation; ISO sequence orthology

Catalysis of the reaction: 6-O-phosphono-D-glucono-1,5-lactone + H2O = 6-phospho-D-gluconate + H+.

Genes annotated directly (2):
- Pgls (6-phosphogluconolactonase): enables, IEA; IBA; ISO; ISO PMID:11457850
- H6pd (hexose-6-phosphate dehydrogenase (glucose 1-dehydrogenase)): enables, IDA PMID:12831846; IEA

Identifier: GO:0017057
Parent terms: is a carboxylic ester hydrolase activity
